Organism: Dictyostelium discoideum
Source: Gene Ontology annotations
Aspect: biological process
Evidence codes: IDA direct assay; IMP mutant phenotype

Genes annotated directly (2):
- stlA (beta-ketoacyl synthase family protein): acts upstream of or within, IMP (has output 4-methyl-5-pentylbenzene-1,3-diol) PMID:21438914 | involved in, IDA PMID:16906151; IDA PMID:18252726
- stlB (beta-ketoacyl synthase family protein): involved in, IDA PMID:16906151

GO term: polyketide biosynthetic process
The chemical reactions and pathways resulting in the formation of polyketides, any of a diverse group of natural products synthesized via linear poly-beta-ketones, which are themselves formed by repetitive head-to-tail addition of acetyl (or substituted acetyl) units indirectly derived from acetate (or a substituted acetate) by a mechanism similar to that for fatty acid biosynthesis but without the intermediate reductive steps.
Identifier: GO:0030639
Synonyms: polyketide anabolism; polyketide biosynthesis; polyketide formation; polyketide synthesis
Parent terms: is a polyketide metabolic process; is a secondary metabolite biosynthetic process
